Organism: Homo sapiens
Source: miEAA, GO Annotations indirect mature

microRNAs (5):
hsa-miR-124-3p, hsa-miR-378a-5p, hsa-miR-423-3p, hsa-miR-615-3p, hsa-miR-877-3p

microRNA set: glucosidase activity (GO:0015926)
